microRNA set: chromo shadow domain binding (GO:0070087)
Species: Mus musculus
Database: miEAA, GO Annotations indirect mature

microRNAs (1):
mmu-miR-382-5p
